Panel: Central Hypoventilation
Organism: Homo sapiens
Source: PanelApp Australia gene panels (green: diagnostic grade; amber: borderline; red: low evidence)
This panel was developed by and is maintained by VCGS. More than 90% of individuals with congenital central hypoventilation syndrome have variants in the PHOX2B gene, most commonly an expansion of the polyalanine tract, which may not be tractable by all NGS assays.
Parent terms: is a Neurology and neurodevelopmental disorders

Genes on the panel (12):
- ASCL1 (achaete-scute family bHLH transcription factor 1): amber, (monoallelic; Central hypoventilation syndrome, congenital, MIM# 209880) PMID:14532329
- BDNF (brain derived neurotrophic factor): red, (monoallelic; Central hypoventilation syndrome, congenital, MIM#209880)
- DBX1 (developing brain homeobox 1): red, (biallelic; central hypoventilation syndrome, congenital MONDO:0800031) PMID:40995053
- EDN3 (endothelin 3): red, (monoallelic; Central hypoventilation syndrome, congenital, MIM# 209880) PMID:8696331
- GDNF (glial cell derived neurotrophic factor): red, (monoallelic; Central hypoventilation syndrome, MIM# 209880)
- KCNK3 (potassium two pore domain channel subfamily K member 3): green, (monoallelic; Neurodevelopmental disorder, MONDO:0700092, KCNK3-related; developmental delay with sleep apnoea (DDSA)) PMID:36195757
- LBX1 (ladybird homeobox 1): amber, (biallelic; Central hypoventilation syndrome, congenital, 3, MIM#619483) PMID:30487221
- MYO1H (myosin IH): red, (biallelic; Central hypoventilation syndrome, congenital, 2, and autonomic dysfunction, MIM#619482) PMID:28779001
- PHOX2B (paired like homeobox 2B): green, (monoallelic; Central hypoventilation syndrome, congenital, with or without Hirschsprung disease, MIM# 209880) PMID:20301600
- RET (ret proto-oncogene): red, (monoallelic; Central hypoventilation syndrome, congenital, MIM#209880) PMID:18438890 PMID:16443855
- SLC52A2 (solute carrier family 52 member 2): green, (biallelic; Brown-Vialetto-Van Laere syndrome 2; 614707) PMID:22864630 PMID:23243084
- SLC52A3 (solute carrier family 52 member 3): green, (biallelic; Brown-Vialetto-Van Laere syndrome 1, MIM#	211530)
